Organism: Homo sapiens
Source: Enrichr library ENCODE Histone Modifications 2015
Set type: genes marked by a histone modification in a cell type, from ChIP-seq
Resource: http://genome.ucsc.edu/ENCODE/downloads.html

Genes (2000):
AACS, AARS2, AARSD1, AATF, ABCC3, ABCD1, ABHD14B, ABHD18, ABRAXAS1, ABTB1, ACACA, ACAD10, ACAD8, ACADVL, ACER3, ACOT2, ACOT8, ACOX1, ACOX3, ACP2, ACTA1, ACTG1, ACVRL1, ACY1, ADAMTS13,
ADAMTS9, ADAMTS9-AS2, ADAMTSL4, ADAT1, ADAT2, ADIPOR1, ADPRS, AFG1L, AFMID, AGBL3, AHNAK2, AHSA1, AK1, AK9, AKIP1, ALAD, ALAS1, ALDH16A1, ALDH6A1, ALDH9A1, ALDOA, ALG1, ALG10, ALG10B, ALG14,
ALG3, ALG8, ALG9, ALKBH2, ALKBH3, ALKBH4, ALKBH6, ALPL, ALYREF, AMDHD2, AMZ2, ANAPC1, ANAPC11, ANAPC16, ANGEL1, ANGPTL7, ANKAR, ANKRD1, ANKRD30BL, ANKRD36BP1, ANKRD49, ANKRD9, ANKS3, ANKZF1, ANTKMT,
AP4E1, AP5B1, APBA3, APBB3, APEH, APEX1, APPL1, AQP1, ARFIP2, ARFRP1, ARGFXP2, ARHGAP1, ARHGAP28, ARHGAP32, ARHGAP33, ARHGAP35, ARHGAP39, ARHGAP4, ARHGDIA, ARHGEF10L, ARL4C, ARMC1, ARMC5, ARMC7, ARMCX4,
ARMCX6, ARPIN, ARPIN-AP3S2, ARRDC2, ARSA, ASB8, ASCC1, ASH2L, ASL, ASNSD1, ATAD3A, ATAD5, ATE1, ATF6B, ATG2A, ATG4D, ATG9A, ATIC, ATP1A1-AS1, ATP2A1, ATP5F1C, ATP5F1D, ATP5ME, ATP5PF, ATP6AP1,
ATP6V0A1, ATP7A, ATP8B2, ATPSCKMT, ATRIP, ATXN7L3, AUNIP, AUP1, AURKB, B3GNT1, B4GALT2, B4GALT4, B9D2, BABAM2, BAD, BAHCC1, BANF1, BAP1, BAZ1A, BBLN, BBOF1, BBS1, BBS2, BBS5, BBS9,
BCAM, BCAP31, BCAS2, BCAS3, BCKDHA, BCL7A, BCL9, BCS1L, BECN1, BLID, BLM, BLOC1S5, BLOC1S5-TXNDC5, BMERB1, BMP4, BNIP1, BOK, BOK-AS1, BOLA1, BORCS5, BORCS7, BORCS7-ASMT, BORCS8, BORCS8-MEF2B, BPNT1,
BRAP, BRCA1, BRF2, BRI3BP, BRIX1, BRMS1, BRSK1, BSCL2, BSDC1, BTBD19, BTBD2, BTN2A3P, C10orf88, C11ORF48, C11orf52, C18ORF21, C18orf54, C19orf25, C1GALT1C1, C1RL, C1RL-AS1, C20orf96, C22orf23, C2orf42, C3orf18,
C5orf34, C5orf52, C6orf147, C8orf33, CABLES2, CACNA1S, CACNB3, CACNG1, CAD, CAMK1, CAMTA2, CARD10, CARF, CARINH, CARMIL1, CASC2, CASC3, CASTOR1, CBX8, CBY1, CCDC107, CCDC124, CCDC134, CCDC138, CCDC140,
CCDC146, CCDC167, CCDC169, CCDC169-SOHLH2, CCDC22, CCDC28A, CCDC43, CCDC51, CCDC61, CCDC7, CCDC87, CCDC97, CCL20, CCND3, CCNE2, CCNQ, CCS, CCT5, CCT6A2P, CD24, CDADC1, CDC16, CDC23, CDC26, CDC42EP2,
CDCA2, CDHR2, CDIPT, CDK10, CDK18, CDK5RAP3, CDT1, CENATAC, CENPH, CENPI, CENPP, CEP104, CEP192, CEP41, CEP55, CEP72, CEP76, CEP83, CERCAM, CFAP298, CFAP36, CFAP61, CFAP68, CFAP69, CFDP1,
CGAS, CHAC1, CHCHD1, CHCHD10, CHCHD7, CHFR, CHKB, CHKB-CPT1B, CHMP5, CHMP6, CHST11, CHTF18, CIAO3, CIB1, CIDECP1, CIP2A, CIRBP-AS1, CITED2, CLBA1, CLCN2, CLIC4, CLK2, CLN3, CLUHP3, CMAHP,
CNEP1R1, CNPY4, CNRIP1, CNTLN, CNTROB, COA3, COA4, COA7, COG1, COG7, COIL, COLGALT1, COMMD4, COMMD7, COMMD9, COPZ1, COQ5, COQ7, CORO1B, CORO2B, COX10, COX14, COX15, COX5B, COX7A2,
COX7C, CPOX, CREB1, CREG1, CRELD2, CRIPT, CRNDE, CROCCP3, CRYL1, CSDC2, CSF3, CSKMT, CSPG4, CST6, CSTF2, CSTPP1, CTNS, CTPS2, CTSC, CUEDC2, CUL7, CUL9, CUTC, CWC15, CWF19L2,
CXCL3, CYB561A3, CYBC1, CYCS, CYCSP52, CYP2U1, CYTH2, CYTOR, DAP3, DAZAP2, DBF4B, DBT, DCAF1, DCAF13, DCAF16, DCTN3, DCTPP1, DCX, DDB2, DDX19A, DDX28, DECR2, DEF8, DELE1, DEMA1,
DENND10, DENND10P1, DENND2B, DENND6B, DEPDC5, DESI1, DFFB, DGCR6L, DGKA, DHCR7, DHDDS, DHODH, DHRS1, DHRS12, DHRS4, DHTKD1, DHX32, DHX34, DHX37, DHX38, DIS3L2, DISP1, DKK1, DLAT, DLG4,
DLX3, DMAC1, DMAC2, DMAP1, DNAAF2, DNAAF8, DNAJA3, DNAJB9, DNAJC10, DNAJC16, DNAJC17, DNAJC18, DNAJC27, DNAJC27-AS1, DNAJC28, DNAL4, DNALI1, DNTTIP1, DOCK6, DOP1B, DORIP1, DOT1L, DPCD, DPH3, DPH6,
DPM3, DPP3, DPRXP4, DPY19L3, DPY30, DRAM1, DRC10, DRC4, DSN1, DSP, DTD2, DTNBP1, DTX3L, DTYMK, DUS1L, DUSP3, DUSP8, DUT, DVL2, DYM, DYNC2I2, DYNC2LI1, DYNLT2, DYRK3, DZIP3,
EAPP, EBP, ECE2, ECHS1, ECT2, EDEM2, EEF1AKMT3, EFCAB6, EFCAB7, EFHC1, EID3, EIF1AD, EIF2B1, EIF3D, EIF3G, EIF3K, ELAC2, ELK4, ELMOD3, EMC1, EMC3, EMC6, EMG1, EMSY, ENO3,
ENOX2, ENSA, ENTPD5, EOLA1, EOLA2, EP400P1, EPHB4, EPM2AIP1, ERCC1, ERCC2, ERCC4, ERGIC3, ERLIN2, ERLN, ERMAP, ERMARD, ESCO2, ESF1, EVI2A, EXD2, EXO1, EXOSC5, EZH1, FADS1, FAHD2A,
FAM110A, FAM161B, FAM174B, FAM180A, FAM185A, FAM216A, FAM218A, FAM220A, FAM50B, FAM78A, FANCA, FANCD2, FANCF, FARSA, FAU, FBLN1, FBXL18, FBXL19, FBXL6, FBXL8, FBXL9P, FBXO21, FDX2, FDXACB1, FDXR,
FERRY3, FGF11, FGFR4, FHDC1, FHIP2B, FIG4, FIRRM, FITM1, FITM2, FKBP10, FKBPL, FKTN, FLJ21408, FLJ30679, FLOT2, FLYWCH1, FMR1, FNDC5, FOXD2, FOXD2-AS1, FOXM1, FOXO4, FOXRED1, FPGT, FPGT-TNNI3K,
FRAS1, FRG1BP, FRS3, FSIP1, FTL, FUNDC1, FXN, GAA, GABPA, GATB, GBP3, GCDH, GDE1, GDPGP1, GEMIN2, GEMIN5, GEMIN6, GET3, GGA1, GGT5, GGT7, GIN1, GINM1, GINS3, GK5,
GLA, GLE1, GLI4, GLMN, GLMP, GLOD4, GMEB1, GMEB2, GMIP, GNAS, GNAT2, GOLGA1, GOLPH3L, GON7, GORASP2, GOT1, GPALPP1, GPAM, GPN3, GPR137, GPR21, GPR39, GPRASP3, GPT2, GPX1,
GPX2, GPX7, GRWD1, GSAP, GSEC, GSTK1, GSTP1, GTF2F1, GTF2H3, GTF2H5, GTF3C1, GTF3C3, GTF3C5, GTF3C6, GUF1, GUSBP4, GYS1, H1-10, H1-10-AS1, H2AC12, H2BC12, H3-3B, H3C6, H4C5, H4C8,
HACL1, HARS1, HARS2, HAS1, HAUS2, HAUS8, HCCS, HDAC1, HDAC11, HDAC8, HDDC3, HDLBP, HECTD3, HELQ, HELZ2, HEMK1, HERC4, HEXIM1, HEXIM2, HEYL, HIF1AN, HIGD2A, HIP1, HIPK1, HIRIP3,
HMG20B, HMGCL, HMMR, HNRNPA1L2, HNRNPH2, HNRNPL, HNRNPUL1, HOOK2, HOTAIRM1, HOXA1, HPS1, HS3ST3A1, HSD11B1L, HSD17B10, HSPA1L, HSPA8, HSPB2, HSPB2-C11orf52, HSPBAP1, HSPBP1, HTR2B, HTRA2, HYAL3, HYCC2, HYPK,
IARS2, ICE1, ID3, IDH3B, IDH3G, IER2, IER5L, IFIT5, IFITM2, IFITM3, IFT122, IFT172, IFT22, IFT27, IFT56, IFT81, IFTAP, IGF2-AS, IGF2BP1, IGFBP2, IGHMBP2, IGSF6, IKBKB, IL11RA, IL17RE,
IMP4, IMPA1, ING4, INO80B, INO80B-WBP1, INO80E, INPP5B, INSR, INTS15, IQCN, IQGAP3, IRAK1BP1, IRAK4, ITFG2, ITGA10, ITGA7, ITGAE, ITGB3BP, ITPR1, ITPRIPL2, IVD, JOSD2, JTB, KARS1, KAT14,
KATNB1, KATNIP, KCNE4, KCNJ14, KCNK6, KCTD11, KCTD13, KCTD18, KCTD2, KCTD5, KDELR1, KDELR3, KDM1B, KDM4D, KHDC1, KIAA0753, KIAA1549L, KIF14, KIF18A, KIZ, KLF2, KLF4, KLHL12, KLHL27, KLHL36,
KMT2D, KMT5C, KPRP, KRABD3, KRI1, KRTCAP2, KSR1, L3MBTL2, LACC1, LACTB, LAMTOR2, LAMTOR4, LAMTOR5, LARS2, LBX2, LCMT2, LEKR1, LETMD1, LGALS1, LGALS3BP, LIAS, LIAT1, LIG3, LIMA1, LIMK2,
LIN37, LIN7B, LINC00319, LINC00652, LINC02381, LINC02908, LIPT1, LMAN2L, LMF1, LNX2, LOC100128398, LOC100129518, LOC100130581, LOC100130705, LOC100130950, LOC100130987, LOC100131733, LOC100133091, LOC100134868, LOC100144603, LOC100270804, LOC100272228, LOC100287765, LOC100288069, LOC100289561,
LOC100292680, LOC100302650, LOC100379224, LOC100499489, LOC100505648, LOC100505658, LOC100505666, LOC100505687, LOC100505715, LOC100505746, LOC100506083, LOC100506385, LOC100506388, LOC100506469, LOC100506548, LOC100506844, LOC100507346, LOC100507462, LOC100507466, LOC100507589, LOC100630918, LOC100630923, LOC100859930, LOC144438, LOC144486,
LOC219347, LOC283553, LOC284385, LOC284801, LOC285540, LOC339803, LOC339874, LOC389791, LOC401397, LOC401431, LOC401588, LOC440288, LOC440700, LOC441242, LOC554206, LOC642852, LOC644656, LOC645166, LOC646851, LOC652276, LOC653513, LOC678655, LOC728323, LOC728752, LOC729156,
LOC96610, LOH12CR2, LOXL3, LPCAT4, LRFN4, LRP5L, LRR1, LRRC27, LRRC28, LRRC46, LRRC49, LRRIQ3, LRWD1, LSM10, LSM4, LTA4H, LURAP1, LY6S-AS1, LYRM2, LYRM7, LYSMD1, LZIC, LZTFL1, LZTR1, MAGEH1,
MAN2A2, MAN2B2, MAP3K11, MAP3K13, MAPDA, MAPK7, MARCKSL1, MAT2A, MBD1, MBD4, MBD5, MBLAC1, MCAT, MCCC1, MCM10, MCM7, MCOLN1, MCTS2, MDN1, MED12, MED18, MED23, MED24, MED29, MED7,
METAP1D, METTL1, METTL15, METTL18, METTL26, METTL2B, MEX3D, MFF, MFSD2A, MFSD8, MGAT2, MGC12916, MGC16703, MGC2752, MIB2, MIDN, MIEN1, MIER3, MIGA2, MINDY1, MIR1-2, MIR106B, MIR125A, MIR1282, MIR1292,
MIR1293, MIR130B, MIR1322, MIR148B, MIR155HG, MIR17, MIR18A, MIR194-1, MIR19A, MIR19B1, MIR20A, MIR2116, MIR215, MIR22, MIR2682, MIR26B, MIR301B, MIR3136, MIR3146, MIR3189, MIR3193, MIR32, MIR324, MIR330, MIR335,
MIR3654, MIR3656, MIR3687, MIR3925, MIR3944, MIR4258, MIR4284, MIR4449, MIR4474, MIR4516, MIR4531, MIR4642, MIR4646, MIR4657, MIR4658, MIR4669, MIR4690, MIR4695, MIR4730, MIR4741, MIR4759, MIR497HG, MIR550A2, MIR550B2, MIR564,
MIR575, MIR583, MIR589, MIR639, MIR644A, MIR663A, MIR663B, MIR671, MIR675, MIR770, MIR92A1, MIR93, MIR938, MIR99A, MIR99B, MIRLET7E, MLH1, MLYCD, MMAB, MMP19, MOCOS, MOGS, MPI, MPV17, MPV17L2,
MRE11, MRGBP, MRI1, MRM3, MRNIP, MRPL1, MRPL10, MRPL11, MRPL16, MRPL19, MRPL21, MRPL28, MRPL35, MRPL39, MRPL4, MRPL43, MRPL46, MRPL47, MRPL49, MRPL50, MRPL54, MRPL57, MRPL9, MRPS10, MRPS11,
MRPS12, MRPS15, MRPS17, MRPS18C, MRPS21, MRPS23, MRPS24, MRPS27, MRPS31, MRPS7, MRTO4, MSH3, MSTO1, MT1E, MT1X, MT2A, MTERF3, MTFMT, MTFR1, MTFR2, MTHFSD, MTIF2, MTOR, MTRF1, MTRNR2L4,
MVB12A, MVD, MVK, MYBBP1A, MYBL2, MYDGF, MYG1, MYL12B, MYO9B, NAA80, NADK2, NAGPA, NALCN, NAMPT, NARF, NAT14, NATD1, NAXE, NBPF15, NBR2, NCAPD3, NCAPG, NCAPH, NDUFA1, NDUFA3,
NDUFA7, NDUFAF1, NDUFAF5, NDUFB3, NDUFB5, NDUFB8, NDUFS7, NDUFS8, NDUFV1, NEK2, NEK4, NEURL4, NHLRC1, NHSL1-AS1, NICOL1, NID2, NIF3L1, NIPSNAP2, NIT2, NKIRAS1, NKX3-2, NLE1, NLRC5, NLRP1, NLRP10,
NMNAT1, NOC4L, NOL3, NOL7, NOL8, NOMO2, NOP10, NOP53, NOP56, NOP9, NPFF, NPHP1, NPNT, NPR2, NPRL3, NR1D1, NR1H3, NRSN2, NSL1, NSMCE1, NTHL1, NTPCR, NUBPL, NUDCD2, NUDT12,
NUDT15, NUDT16, NUDT18, NUDT19, NUFIP1, NUP133, NUP205, NUP43, NUP58, NUP88, OAZ3, ODF2, ODR4, OGFOD2, OLFML2A, OLMALINC, OPHN1, OPTN, ORC4, ORMDL2, OSBPL7, OSCP1, OSGEP, OSTM1, OTUD6B,
OXNAD1, P2RX6, P3H1, PAAF1, PABIR3, PABPC1L, PABPN1, PACC1, PAF1, PAFAH2, PAM16, PAN2, PAQR4, PARN, PARP16, PARP2, PBLD, PBX2, PCDHGA10, PCDHGA5, PCDHGA6, PCDHGA8, PCDHGB6, PCED1A, PCGF6,
PCIF1, PCOTH, PCSK7, PDCD2L, PDCL3, PDHB, PDP2, PDXDC1, PDXDC2P, PEBP1, PEMT, PEX1, PEX10, PEX12, PEX16, PEX39, PEX5, PEX7, PFAS, PGAP6, PGD, PGLS, PGM2L1, PHB1, PHB2,
PHETA1, PHF1, PHKA2, PHKG2, PHLDA3, PHPT1, PIGA, PIGB, PIGF, PIGK, PIGM, PIGO, PIGQ, PIGS, PIGT, PIGY, PIH1D1, PIK3IP1, PILRB, PINK1, PIP4P1, PKMYT1, PLA2G6, PLEKHM1P1, PLGRKT,
PLIN3, PLK1, PLOD1, PLPPR2, PLSCR3, PLXNB3, PMM1, PMS1, PMS2CL, PMS2P1, PMS2P4, PNMA8A, PODNL1, POFUT2, POGLUT1, POLA1, POLB, POLD4, POLDIP2, POLE4, POLI, POLL, POLQ, POLR1D, POLR1G,
POLR2F, POLR2G, POLR2H, POLR2J3, POLR2J4, POLR3C, POLR3K, POLRMT, POM121, POM121C, POMZP3, POP1, POP4, POP5, POP7, PPCS, PPIB, PPIE, PPIEL, PPIH, PPIL2, PPIL6, PPM1M, PPOX, PPP1R13L,
PPP1R3D, PPP1R3E, PPP2R2D, PPP2R3B, PPP2R5B, PPP6R2, PRCP, PRDX4, PRELID3A, PRICKLE3, PRKAG3, PRKCSH, PRKRIP1, PRMT3, PRMT6, PRMT9, PROSER3, PRPF3, PRPF31, PRPF4, PRPSAP2, PRR13, PRUNE1, PRXL2A, PSENEN,
PSMC2, PSMC3IP, PSMC4, PSMD13, PSME3, PSMG3, PSMG3-AS1, PSTPIP2, PTCD2, PTDSS1, PTGDS, PTGES, PTGES2, PTGR2, PTMS, PTPN6, PTPRU, PUS1, PUS7L, PVR, PXMP4, PYCR1, PYDC1, PYGL, PYROXD2,
QNG1, R3HDM4, RAB11FIP2, RAB13, RAB4B, RAB4B-EGLN2, RABEPK, RACK1, RAD1, RAD51, RAD51AP1, RAD51B, RAD51C, RAD51D, RAD9A, RAD9B, RAMAC, RAVER1, RBAK, RBAK-RBAKDN, RBBP8, RBKS, RBL1, RBM34, RBM41,
RBM42, RBM48, RBM8A, RBMX2, RCBTB2, RCC1, RCC1L, RCE1, RDH11, RETSAT, RFC2, RFC4, RFC5, RFFL, RFK, RFLNB, RFT1, RFTN2, RFX5, RFXANK, RGS2, RHBDD2, RHNO1, RHOB, RIC8A,
RIDA, RING1, RMC1, RMND5B, RNASEH2A, RNF103-CHMP3, RNF113A, RNF115, RNF123, RNF20, RNF214, RNF215, RNF216P1, RNF31, RNF5P1, ROCK1P1, RPA2, RPAIN, RPAP1, RPAP2, RPF2, RPL14, RPL15, RPL18, RPL22L1,
RPL36AL, RPL37A, RPL7L1, RPL8, RPL9, RPLP2, RPP25L, RPPH1, RPS21, RPS23, RPS25, RPS27, RPS28, RPS6KA4, RPS6KB2, RPUSD1, RPUSD3, RRM2, RRN3, RRP12, RRP7A, RRP7BP, RSPH3, RUNDC1, RUSF1,
RWDD3, RXYLT1, RYR1, S100A2, SAAL1, SAC3D1, SAMD11, SAP130, SAR1B, SARNP, SARS2, SASS6, SAXO6, SBDS, SBDSP1, SBNO1, SCAI, SCAND2P, SCARNA16, SCARNA2, SCARNA27, SCLY, SCMH1, SCNM1, SCP2,
SCPEP1, SCRN2, SDCBP2, SDHAF4, SDHD, SDSL, SEC14L1, SEC23B, SECISBP2, SELENON, SEMA3F, SENP2, SEPSECS, SEPT5-GP1BB, SEPTIN2, SEPTIN5, SEPTIN7P2, SERAC1, SERINC4, SERPINB12, SERPINB8, SERPINE1, SESN2, SETMAR, SF3A3,
SFR1, SGSH, SH2B1, SH2D6, SH3BGR, SH3GLB1, SHCBP1, SHKBP1, SHPK, SIDT2, SIN3B, SIPA1, SIRT3, SIRT6, SIX2, SKA3, SLC12A6, SLC12A9, SLC13A3, SLC25A12, SLC25A16, SLC25A32, SLC25A39, SLC25A43, SLC25A5,
SLC25A5-AS1, SLC25A53, SLC26A11, SLC2A6, SLC30A6, SLC30A7, SLC35A3, SLC35A4, SLC35D4, SLC35H1, SLC38A4, SLC38A7, SLC38A9, SLC39A3, SLC40A1, SLC45A2, SLC49A4, SLC52A2, SLC60A2, SLC67A2, SLC7A2, SLC7A5P1, SLC8B1, SLC9A6, SMARCAL1,
SMARCD1, SMIM26, SMIM29, SMIM8, SMPD2, SMUG1, SNAI3-AS1, SNAPIN, SNF8, SNHG1, SNHG11, SNHG12, SNHG20, SNHG3, SNHG32, SNHG7, SNHG8, SNORA1, SNORA10, SNORA13, SNORA16A, SNORA19, SNORA24, SNORA26, SNORA27,
SNORA2A, SNORA2B, SNORA44, SNORA50C, SNORA56, SNORA57, SNORA6, SNORA61, SNORA64, SNORA70D, SNORA71C, SNORA71E, SNORA7B, SNORA8, SNORD10, SNORD100, SNORD101, SNORD102, SNORD104, SNORD105, SNORD11, SNORD119, SNORD11B, SNORD139, SNORD15B,
SNORD1C, SNORD2, SNORD21, SNORD25, SNORD26, SNORD27, SNORD28, SNORD32A, SNORD35B, SNORD41, SNORD42A, SNORD42B, SNORD45A, SNORD46, SNORD48, SNORD4A, SNORD4B, SNORD5, SNORD50A, SNORD50B, SNORD52, SNORD54, SNORD58A, SNORD58B, SNORD59B,
SNORD65, SNORD72, SNORD73A, SNORD82, SNORD9, SNORD91A, SNORD91B, SNORD95, SNORD98, SNRNP25, SNRNP48, SNX32, SOCS4, SORD, SOX8, SP110, SPACA6, SPC24, SPC25, SPIN2B, SPRED3, SRA1, SRM, SRP68, SRPRA,
SRY, SS18L2, SSR4, ST20, ST20-AS1, ST20-MTHFS, ST3GAL4, ST6GALNAC6, STAC3, STAG3L4, STEEP1, STK11IP, STON2, STRA13, STT3A, STX10, STX8, STYXL2, SUCLG2, SUDS3, SUMF1, SUOX, SUPT3H, SUPT4H1, SWT1,
SYF2, SYMPK, SYNC, SYNPO2L, SYS1, SYS1-DBNDD2, SYVN1, TACO1, TADA2A, TAF6, TAF6L, TAF8, TAF9B, TARBP2, TARS2, TAS2R20, TASOR, TATDN3, TAX1BP3, TBC1D13, TBC1D24, TBCB, TCEAL9, TCIRG1, TCTN1,
TECPR1, TECR, TEDC2, TEFM, TEKT4P2, TELO2, TEN1, TEN1-CDK3, TEP1, TEPSIN, TERF2IP, TEX14, TEX22, TEX261, TFIP11, TFPT, TGFB1I1, TGM2, THAP1, THAP10, THAP5, THAP8, THEM6, THOC1, THOC3,
THOC5, THOP1, THYN1, TICAM1, TICAM2, TIGD2, TIMCC, TIMM10B, TIMM17A, TIMM23, TIMM29, TIMM8B, TIMMDC1, TIMP1, TIPE1, TIPIN, TIRAP, TK1, TLK2, TMA7, TMED4, TMEM101, TMEM128, TMEM132A, TMEM138,
TMEM141, TMEM147, TMEM14A, TMEM160, TMEM161A, TMEM182, TMEM192, TMEM205, TMEM208, TMEM216, TMEM219, TMEM230, TMEM238, TMEM250, TMEM267, TMEM35B, TMEM42, TMEM44, TMEM67, TMEM91, TMEM97, TMEM98, TMSB10, TMSB4X, TMT1B,
TMX4, TOB2P1, TOM1L1, TOMM22, TOMM40L, TOMM6, TOPBP1, TOR1A, TOR2A, TPCN1, TPMT, TPR, TRADD, TRAF6, TRAIP, TRAPPC14, TRAPPC4, TRIM21, TRIM46, TRIM5, TRIM61, TRMT10B, TRMT13, TRMT1L, TRMT2B,
TRMT44, TRMT6, TRNAU1AP, TRNT1, TROAP, TRPM4, TRPV2, TSC2, TSFM, TSGA10, TSN, TSPYL2, TSPYL5, TTC12, TTC27, TTC28, TTC31, TTC38, TTF2, TTL, TTLL1, TTLL12, TTTY14, TTTY16, TUBA1B,
TUBA1C, TUBB1, TUBB2A, TUFM, TVP23B, TWNK, TXN2, TXNDC17, TXNL4B, TXNRD1, TXNRD3, TYK2, TYW1, TYW1B, U2AF1L4, UBE2C, UBE2D4, UBE2T, UBL7, UBR7, UBXN1, UBXN8, UCP2, ULK3, UNC119B,
UNC45B, UNKL, UQCC3, UQCR10, UQCRC1, URGCP, UROD, USB1, USE1, USF1, USP27X, USP28, USP40, UTP14A, UTS2R, VAMP2, VAMP5, VIPAS39, VMA22, VPS11, VPS13D, VPS16, VPS25, VPS26B, VPS28,
VPS29, VPS33A, VPS33B, VPS45, VPS9D1, WASHC2C, WASHC3, WBP2, WDCP, WDHD1, WDR12, WDR18, WDR55, WDR62, WDR70, WDR90, WDSUB1, WDTC1, WFDC21P, WFDC3, WRAP53, XAF1, XKR8, XRCC1, XRCC2,
XRCC6, YAF2, YEATS4, YIF1B, YIPF1, YIPF2, YJU2B, YY1AP1, ZBTB2, ZBTB46, ZC3H14, ZC3H8, ZC3HAV1, ZC3HC1, ZCCHC4, ZDBF2, ZDHHC18, ZER1, ZFAND2B, ZFAND4, ZFP1, ZFP69B, ZFP90, ZFYVE19, ZIK1,
ZKSCAN4, ZMAT5, ZMYND12, ZNF10, ZNF101, ZNF132, ZNF142, ZNF155, ZNF169, ZNF17, ZNF181, ZNF189, ZNF205, ZNF205-AS1, ZNF213, ZNF223, ZNF225, ZNF226, ZNF230, ZNF234, ZNF248, ZNF25, ZNF266, ZNF274, ZNF276,
ZNF282, ZNF283, ZNF284, ZNF287, ZNF32, ZNF329, ZNF333, ZNF343, ZNF345, ZNF358, ZNF37A, ZNF37BP, ZNF382, ZNF398, ZNF407, ZNF408, ZNF418, ZNF419, ZNF425, ZNF432, ZNF440, ZNF446, ZNF470, ZNF471, ZNF502,
ZNF519, ZNF527, ZNF529, ZNF544, ZNF550, ZNF552, ZNF556, ZNF561, ZNF566, ZNF568, ZNF579, ZNF585A, ZNF585B, ZNF594, ZNF610, ZNF611, ZNF613, ZNF614, ZNF619, ZNF621, ZNF625, ZNF625-ZNF20, ZNF671, ZNF674, ZNF684,
ZNF691, ZNF692, ZNF697, ZNF699, ZNF70, ZNF701, ZNF747, ZNF764, ZNF765, ZNF77, ZNF785, ZNF786, ZNF790, ZNF814, ZNF823, ZNF829, ZNF837, ZNF839, ZNF845, ZNF850, ZNF875, ZSCAN23, ZSWIM3, ZSWIM4, ZXDA

Set: H3K79me2 myotube hg19
